protein homotetramerization
Escherichia coli K-12, Gene Ontology annotations

The formation of a protein homotetramer, a macromolecular structure consisting of four noncovalently associated identical subunits.

Identifier: GO:0051289
Synonyms: protein homotetramer assembly; protein homotetramer biosynthesis; protein homotetramer biosynthetic process; protein homotetramer formation
Parent terms: is a protein homooligomerization; is a protein tetramerization
Aspect: biological process
Evidence codes: IDA direct assay; IPI physical interaction; ISS sequence or structural similarity

Genes annotated directly (48):
- pepP (Xaa-Pro aminopeptidase): involved in, IDA PMID:2851590
- yeiG (S-formylglutathione hydrolase/S-lactoylglutathione hydrolase): acts upstream of or within, IDA PMID:16567800
- tauD (taurine dioxygenase): acts upstream of or within, IPI with tauD PMID:22221834
- pfkA (6-phosphofructokinase 1): involved in, IDA PMID:11946283
- ydiF (putative acetate-CoA transferase YdiF): involved in, ISS
- matP (macrodomain Ter protein): acts upstream of or within, IDA PMID:3273290
- pyrG (CTP synthetase): acts upstream of or within, IDA PMID:15157079
- nagA (N-acetylglucosamine-6-phosphate deacetylase): acts upstream of or within, IDA PMID:16630633; IDA PMID:17567047; IDA PMID:17567048; IDA PMID:9143339 | involved in, IDA PMID:16630633; IDA PMID:17567047; IDA PMID:17567048; IDA PMID:9143339
- ydfG (3-hydroxy acid dehydrogenase YdfG): acts upstream of or within, IDA PMID:12535615
- yieF (quinone reductase): acts upstream of or within, IDA PMID:22558308
- rihB (pyrimidine-specific ribonucleoside hydrolase RihB): acts upstream of or within, IDA PMID:14993681
- kdsD (D-arabinose 5-phosphate isomerase KdsD): acts upstream of or within, IDA PMID:12805358
- gpt (xanthine-guanine phsophoribosyltransferase): acts upstream of or within, IDA PMID:9100006
- ppnN (nucleotide 5'-monophosphate nucleosidase): acts upstream of or within, IDA PMID:29511080; IDA PMID:31023582
- ansA (L-asparaginase 1): acts upstream of or within, IDA PMID:17451745
- gabD (succinate-semialdehyde dehydrogenase (NADP(+)) GabD): acts upstream of or within, IDA PMID:20174634
- ppc (phosphoenolpyruvate carboxylase): acts upstream of or within, IDA PMID:9927652
- ansB (L-asparaginase 2): involved in, IDA PMID:25309524
- gshB (glutathione synthetase): involved in, IDA PMID:6389479
- glgC (glucose-1-phosphate adenylyltransferase): acts upstream of or within, IDA PMID:826540
- speA (biosynthetic arginine decarboxylase): acts upstream of or within, IDA PMID:4571774
- gutQ (D-arabinose 5-phosphate isomerase GutQ): acts upstream of or within, IDA PMID:16199563
- rne (ribonuclease E): acts upstream of or within, IPI with rne PMID:14636052
- rihA (pyrimidine-specific ribonucleoside hydrolase RihA): acts upstream of or within, IDA PMID:16411753
- rfbA (glucose-1-phosphate thymidylyltransferase 1): acts upstream of or within, IDA PMID:11697907
- rhaA (L-rhamnose isomerase): acts upstream of or within, IDA PMID:10891278
- gldA (L-1,2-propanediol dehydrogenase/glycerol dehydrogenase): acts upstream of or within, IDA PMID:30839292
- srlD (sorbitol-6-phosphate 2-dehydrogenase): acts upstream of or within, IPI with srlD PMID:6384188
- fabI (enoyl-): acts upstream of or within, IDA PMID:10398587
- hiuH (hydroxyisourate hydrolase/transthyretin-related protein): acts upstream of or within, IDA PMID:12542701
- metC (cystathionine beta-lyase/L-cysteine desulfhydrase/alanine racemase): acts upstream of or within, IDA PMID:8831789
- gmhA (D-sedoheptulose 7-phosphate isomerase): acts upstream of or within, IDA PMID:18056714
- thrA (fused aspartate kinase/homoserine dehydrogenase 1): acts upstream of or within, IDA PMID:204643
- ssuD (FMNH2-dependent alkanesulfonate monooxygenase): acts upstream of or within, IDA PMID:10480865
- ldhA (D-lactate dehydrogenase): involved in, IDA PMID:25401076
- hpt (hypoxanthine phosphoribosyltransferase): acts upstream of or within, IDA PMID:12070315
- guaB (inosine 5'-monophosphate dehydrogenase): acts upstream of or within, IDA PMID:44191
- nadR (DNA-binding transcriptional repressor/NMN adenylyltransferase NadR): acts upstream of or within, IDA PMID:10464228
- kbaY (tagatose-1,6-bisphosphate aldolase 1): acts upstream of or within, IDA PMID:11940603
- rapZ (RNase adaptor protein RapZ): acts upstream of or within, IDA PMID:28977623
- yihU (3-sulfolactaldehyde reductase): acts upstream of or within, IDA PMID:19372223
- betB (betaine aldehyde dehydrogenase): acts upstream of or within, IDA PMID:2194570
- rarA (replication-associated recombination protein A): acts upstream of or within, IDA PMID:21297161
- can (carbonic anhydrase 2): acts upstream of or within, IDA PMID:11316870
- ydjI (L-glycero-L-galacto-octuluronate-1-phosphate aldolase): acts upstream of or within, IDA PMID:31322866
- aspA (aspartate ammonia-lyase): involved in, IDA PMID:9230045
- patD (gamma-aminobutyraldehyde dehydrogenase): acts upstream of or within, IDA PMID:16023116
- folM (dihydromonapterin reductase): acts upstream of or within, IDA PMID:24517487
